# Testicle

Organism: Rattus norvegicus
Source: miEAA, Published specific tissue mature

microRNAs (5):
- rno-miR-463-3p
- rno-miR-34c-3p
- rno-miR-743b-3p
- rno-miR-741-3p
- rno-miR-871-3p
